asbestosis
Homo sapiens, Harmonizome dataset DISEASES Text-mining Gene-Disease Association Evidence Scores

A pneumoconiosis caused by inhalation and retention of asbestos fibers. (Human Disease Ontology, DOID_10320)

Set type: disease
Association: gene-disease associations from automated text-mining of biomedical literature
Measurement: association by text-mining

Genes (89):
MSLN, SOD3, FN1, KIF18A, TMX1, SOD2, CAT, GSTT4, GSTT1, DTNA, GSTM1, FABP9, TPM4, ACE, PPT1, PLEKHG5, IGLV9-49, COL3A1, TAB1, PTGER4, ACO2, BNIP3L, MAPK7, ESPN, PDS5B,
EGFR, CALB2, OGG1, COL1A2, FCN2, KIF5A, IL1B, TGFB1, MRAP, FOXD3, CD4, GSTA3, GSTA2, GSTA4, GUSB, GSTA1, PPP1R14A, FXYD1, KMT2A, TP53, HPGDS, EFEMP1, DUSP6, FTL, FTH1,
TGFA, CD79A, WNT2, KNG1, DPT, IL12B, IGF1, SPP1, XRCC1, SRR, TGFB2, ALB, SIX1, NCR1, ODC1, CD86, WIPF2, FASLG, ARL6IP5, CHI3L1, CLDN3, RAC3, TXNIP, HLA-DPB1, RAC1,
PRDX1, TIMP1, ERN1, NF2, PDGFB, CARD17P, ANXA5, CLDN4, CXCL8, GSTP1, CFD, MAPK9, GAPDH, SFTPC
